Disease: complement deficiency
Species: Caenorhabditis elegans
Database: Alliance of Genome Resources disease annotations
Description: A primary immunodeficiency disease that is the result in a mutation of a gene encoding one of the thirty complement system proteins, produced predominantly in liver, which function to defend against infection and produce inflammation.
Identifier: DOID:626
Synonyms: complement deficiency disease; hereditary complement deficiency disease; inherited complement deficiency disease; inherited complement deficiency diseases
Parent terms: is a primary immunodeficiency disease
Child terms with annotated genes: C1 inhibitor deficiency (4); atypical hemolytic-uremic syndrome (1)
Evidence codes: IEA electronic annotation

Associated genes (4):
- srp-7 (Serpin domain-containing protein): implicated via orthology, IEA based on SERPING1 (Hsa)
- srp-8 (Serpin domain-containing protein): implicated via orthology, IEA based on SERPING1 (Hsa)
- srp-2 (Serpin domain-containing protein): implicated via orthology, IEA based on SERPING1 (Hsa)
- srp-6 (Serpin domain-containing protein): implicated via orthology, IEA based on SERPING1 (Hsa)

Further genes annotated to more specific terms (1):
- W01C8.5 (DM13 domain-containing protein)
